Organism: Caenorhabditis elegans
Source: Alliance of Genome Resources curated wild-type expression

Genes expressed here (1):
- lon-3 (Cuticle collagen lon-3): (Nematoda Life Stage, in situ reporter) PMID:12019225

Structure: H2R.pp
post-embryonic cell of pedigree H2R.pp
Identifier: WBbt:0007158
Parent terms: is a post-embryonic cell
